GO term: regulation of endothelial cell apoptotic process
Species: Bos taurus
Database: Gene Ontology annotations
Description: Any process that modulates the frequency, rate or extent of endothelial cell apoptotic process.
Identifier: GO:2000351
Synonyms: regulation of apoptosis of endothelial cells; regulation of endothelial cell programmed cell death by apoptosis; regulation of killing of endothelial cells; regulation of programmed cell death of endothelial cells by apoptosis; regulation of programmed cell death, endothelial cells
Parent terms: is a regulation of apoptotic process
Regulates: regulates endothelial cell apoptotic process
Child terms with annotated genes: negative regulation of endothelial cell apoptotic process (18); positive regulation of endothelial cell apoptotic process (10)
Aspect: biological process
Evidence codes: IEA electronic annotation

Genes annotated directly (1):
- TEK (TEK receptor tyrosine kinase): involved in, IEA

Further genes annotated to more specific terms (27):
- TNFAIP3 (TNF alpha induced protein 3)
- NGFR (nerve growth factor receptor)
- ECSCR (endothelial cell surface expressed chemotaxis and apoptosis regulator)
- SCG2 (secretogranin II)
- GATA2 (GATA binding protein 2)
- GATA3 (GATA binding protein 3)
- PAK4 (p21 (RAC1) activated kinase 4)
- PDPK1 (3-phosphoinositide dependent protein kinase 1)
- TGFB1 (transforming growth factor beta 1)
- CCL2 (chemokine (C-C motif) ligand 2)
- RAMP2 (receptor activity modifying protein 2)
- IL4 (interleukin 4)
- NFE2L2 (NFE2 like bZIP transcription factor 2)
- MAPK7 (mitogen-activated protein kinase 7)
- F3 (coagulation factor III, tissue factor)
- PRKCI (protein kinase C iota)
- IL10 (interleukin 10)
- THBS1 (thrombospondin 1)
- KRIT1 (KRIT1 ankyrin repeat containing)
- PLCG1 (phospholipase C gamma 1)
- KDR (kinase insert domain receptor)
- ANGPT1 (angiopoietin 1)
- FGG (fibrinogen gamma chain)
- ITGA4 (integrin subunit alpha 4)
- CD40 (CD40 molecule)
- IL13 (interleukin 13)
- TNIP2 (TNFAIP3 interacting protein 2)
